TG(16:1(9Z)/20:5(5Z,8Z,11Z,14Z,17Z)/22:2(13Z,16Z))
Homo sapiens, Harmonizome dataset HMDB Metabolites of Enzymes

Link: http://www.hmdb.ca/metabolites/HMDB48997
Set type: metabolite
Association: protein-metabolite associations by manual literature curation
Measurement: association by literature curation

Genes (34):
APOA1, APOA4, APOA5, APOB, APOC3, APOE, CD36, CEL, CES1, CETP, CPT1A, CPT1B, CPT2, DGAT1, DGAT2, LIPA, LIPC, LIPE, LIPF, LIPG, LPL, MGLL, MOGAT1, MOGAT2, MOGAT3,
MTTP, P4HB, PLB1, PNLIP, PNLIPRP1, PNLIPRP2, PNPLA3, PNPLA4, SLC27A1
